Organism: Rattus norvegicus
Source: Alliance of Genome Resources disease annotations
Evidence codes: IEA electronic annotation

Associated genes (1):
- Slc34a1 (solute carrier family 34 member 1): implicated via orthology, IEA based on SLC34A1 (Hsa)

Disease: hypophosphatemic nephrolithiasis/osteoporosis 1
A hypophosphatemic nephrolithiasis/osteoporosis that has material basis in heterozygous mutation in the SLC34A1 gene on chromosome 5q35.
Identifier: DOID:0080077
Synonyms: NPHLOP1
Parent terms: is a autosomal dominant disease; is a hypophosphatemic nephrolithiasis/osteoporosis
